Compound: Vitamin MK 1
Species: Homo sapiens
Database: DSigDB
Evidence: text mining of abstracts

Genes named with it (20):
- AK5 (adenylate kinase 5): PMID 23416572, 20023057, 21984677, 22904221, 19700451, 19661521
- ATP8A2 (ATPase phospholipid transporting 8A2): PMID 22194970, 24305266, 22109989, 24568559, 20484676, 25053655
- BBS9 (Bardet-Biedl syndrome 9): PMID 22904214, 24089072, 21222033, 24846051, 24048873, 20647678
- CEACAM1 (CEA cell adhesion molecule 1): PMID 22338935, 19937427, 23062766, 21860562, 23525894, 21736837
- CFB (complement factor B): PMID 24305266, 24672515, 23468890, 23766220, 23243095
- CSN2 (casein beta): PMID 21317281, 20572870, 23291884, 21257691, 23291893, 19897617
- CYCS (cytochrome c, somatic): PMID 22623420, 20952575, 23229512, 20091229, 22383054, 24779955
- CYTL1 (cytokine like 1): PMID 24744020, 23264497, 23148095, 22798659, 23859945, 23645020
- HSD17B6 (hydroxysteroid 17-beta dehydrogenase 6): PMID 20331424, 21747813, 23357331, 23974031, 20175986, 23918929
- LGALS13 (galectin 13): PMID 22798650, 24425816, 23859945, 24453232, 24510977, 22012251
- MCCC2 (methylcrotonyl-CoA carboxylase subunit 2): PMID 22962335, 24682704, 22447697, 21551333, 22763811, 23180372
- MGP (matrix Gla protein): PMID 24285428, 23062766, 24936265, 22289649, 22516723, 21289218
- OPTN (optineurin): PMID 24305266, 24892559, 21747813, 22383054, 21907178, 23772386
- PR@: PMID 22345140, 22228655, 24052630, 21257691, 21669920
- PRDX2 (peroxiredoxin 2): PMID 24062069, 20207804, 21666015, 19956845, 24806199, 23907216
- PRSS53 (serine protease 53): PMID 21782438, 23618698, 21545618, 24287886, 23982176, 23154637
- SLC52A2 (solute carrier family 52 member 2): PMID 20850304, 22864345, 22023334, 20887388, 24138531, 23759948
- SLC7A1 (solute carrier family 7 member 1): PMID 22016573, 20820783, 22140162, 22736101, 23543191, 21899973
- TMEM259 (transmembrane protein 259): PMID 22345137, 23340665, 22421918, 24037482, 23907218
- UBIAD1 (UbiA prenyltransferase domain containing 1): PMID 23533172, 21740188, 24292181, 24292181, 20953171, 23759948
